Organism: Homo sapiens
Source: miEAA, GO Annotations indirect mature

microRNAs (286):
hsa-miR-3189-3p, hsa-miR-4668-5p, hsa-miR-3122, hsa-miR-890, hsa-miR-369-3p, hsa-miR-5692b, hsa-miR-4298, hsa-miR-302b-3p, hsa-miR-3689b-3p, hsa-miR-4758-3p, hsa-miR-519d-3p, hsa-miR-625-3p, hsa-miR-3622b-3p, hsa-miR-340-5p, hsa-miR-1207-5p, hsa-miR-548ae-3p, hsa-miR-20b-5p, hsa-miR-744-5p, hsa-miR-367-3p, hsa-miR-93-5p, hsa-miR-204-3p, hsa-miR-4651, hsa-miR-30c-1-3p, hsa-miR-5196-5p, hsa-miR-4284,
hsa-miR-302d-3p, hsa-miR-6856-3p, hsa-miR-6878-5p, hsa-miR-548j-3p, hsa-miR-548am-3p, hsa-miR-181c-3p, hsa-miR-4516, hsa-miR-3173-5p, hsa-miR-1-5p, hsa-miR-520c-3p, hsa-miR-520e-3p, hsa-miR-939-3p, hsa-miR-6752-5p, hsa-miR-335-5p, hsa-miR-372-3p, hsa-miR-3691-3p, hsa-miR-548d-3p, hsa-miR-106a-5p, hsa-miR-6779-3p, hsa-miR-3621, hsa-miR-302a-3p, hsa-miR-154-3p, hsa-miR-3133, hsa-miR-106b-5p, hsa-miR-34b-3p,
hsa-miR-3936, hsa-miR-29b-2-5p, hsa-miR-3065-5p, hsa-miR-28-3p, hsa-miR-329-3p, hsa-miR-6814-5p, hsa-miR-4511, hsa-miR-6788-5p, hsa-miR-3199, hsa-miR-6864-5p, hsa-miR-578, hsa-miR-6728-3p, hsa-miR-4707-5p, hsa-miR-548aq-3p, hsa-miR-3609, hsa-miR-1268b, hsa-miR-6744-3p, hsa-miR-1185-1-3p, hsa-miR-5583-3p, hsa-miR-520h, hsa-miR-7110-5p, hsa-miR-520g-3p, hsa-miR-3665, hsa-miR-4666a-5p, hsa-miR-887-5p,
hsa-miR-362-3p, hsa-miR-363-3p, hsa-miR-214-3p, hsa-miR-371a-5p, hsa-miR-1-3p, hsa-miR-3196, hsa-miR-7515, hsa-miR-6778-5p, hsa-miR-4300, hsa-miR-320a-3p, hsa-miR-30c-2-3p, hsa-miR-3148, hsa-miR-6716-5p, hsa-miR-4533, hsa-miR-5580-3p, hsa-miR-302e, hsa-miR-6833-3p, hsa-miR-374a-5p, hsa-let-7f-2-3p, hsa-miR-6124, hsa-miR-4428, hsa-miR-374b-5p, hsa-miR-324-5p, hsa-miR-1185-2-3p, hsa-miR-302d-5p,
hsa-miR-1295b-3p, hsa-miR-6726-5p, hsa-miR-26b-5p, hsa-miR-4441, hsa-miR-513a-5p, hsa-miR-4801, hsa-miR-548bb-3p, hsa-miR-4793-5p, hsa-miR-6515-3p, hsa-miR-761, hsa-miR-6732-5p, hsa-miR-383-3p, hsa-miR-373-5p, hsa-miR-520b-3p, hsa-miR-3152-5p, hsa-miR-372-5p, hsa-miR-6756-5p, hsa-miR-6783-3p, hsa-miR-342-3p, hsa-miR-371b-5p, hsa-miR-375-3p, hsa-miR-3689c, hsa-miR-6778-3p, hsa-miR-3529-3p, hsa-miR-548x-3p,
hsa-miR-6818-5p, hsa-miR-6825-5p, hsa-miR-6878-3p, hsa-miR-3924, hsa-miR-6816-5p, hsa-miR-3180-3p, hsa-miR-373-3p, hsa-miR-4646-5p, hsa-miR-1913, hsa-miR-8085, hsa-miR-548ah-3p, hsa-miR-6742-3p, hsa-miR-6731-5p, hsa-miR-21-5p, hsa-miR-4680-5p, hsa-miR-6852-5p, hsa-miR-500b-5p, hsa-miR-30a-5p, hsa-miR-103a-3p, hsa-miR-3689a-3p, hsa-miR-3619-5p, hsa-miR-6836-3p, hsa-miR-940, hsa-miR-212-5p, hsa-miR-16-5p,
hsa-miR-4265, hsa-miR-514b-3p, hsa-miR-3179, hsa-miR-5699-5p, hsa-miR-574-5p, hsa-miR-24-3p, hsa-miR-6766-5p, hsa-miR-3189-5p, hsa-miR-25-3p, hsa-miR-5590-5p, hsa-miR-365a-5p, hsa-miR-520d-3p, hsa-miR-5011-5p, hsa-miR-98-5p, hsa-miR-6817-5p, hsa-miR-1302, hsa-miR-6779-5p, hsa-miR-4753-3p, hsa-miR-608, hsa-miR-5692c, hsa-miR-362-5p, hsa-miR-4747-5p, hsa-miR-8485, hsa-miR-4731-3p, hsa-miR-210-3p,
hsa-miR-92a-3p, hsa-miR-5591-5p, hsa-miR-504-3p, hsa-miR-6785-5p, hsa-miR-1273h-5p, hsa-miR-4768-5p, hsa-miR-6893-5p, hsa-miR-6752-3p, hsa-miR-548ah-5p, hsa-miR-455-3p, hsa-miR-514a-3p, hsa-miR-377-3p, hsa-miR-920, hsa-miR-6776-3p, hsa-miR-4514, hsa-miR-4434, hsa-miR-6074, hsa-miR-4487, hsa-miR-4757-5p, hsa-miR-150-5p, hsa-miR-6807-5p, hsa-miR-33a-5p, hsa-miR-1277-5p, hsa-miR-186-3p, hsa-miR-302b-5p,
hsa-miR-4769-3p, hsa-miR-2115-3p, hsa-miR-6722-3p, hsa-miR-432-5p, hsa-miR-8052, hsa-miR-1233-5p, hsa-miR-548aj-3p, hsa-miR-17-5p, hsa-miR-4763-3p, hsa-miR-3176, hsa-miR-487a-3p, hsa-miR-602, hsa-miR-1284, hsa-miR-302c-3p, hsa-miR-4728-5p, hsa-miR-6165, hsa-let-7b-5p, hsa-miR-1909-3p, hsa-miR-7977, hsa-miR-4270, hsa-miR-6780a-5p, hsa-miR-190a-3p, hsa-miR-6809-3p, hsa-miR-548z, hsa-miR-6842-5p,
hsa-miR-3613-3p, hsa-miR-6754-5p, hsa-miR-29b-1-5p, hsa-miR-5703, hsa-miR-657, hsa-miR-9500, hsa-miR-603, hsa-miR-4517, hsa-miR-3941, hsa-miR-3184-5p, hsa-miR-552-5p, hsa-miR-7161-3p, hsa-miR-124-3p, hsa-miR-4296, hsa-miR-142-3p, hsa-miR-526b-3p, hsa-miR-1910-5p, hsa-miR-92b-3p, hsa-miR-616-5p, hsa-miR-20a-5p, hsa-miR-1343-3p, hsa-miR-585-3p, hsa-miR-3913-5p, hsa-miR-497-5p, hsa-miR-3159,
hsa-miR-4789-5p, hsa-miR-3622a-3p, hsa-miR-548h-3p, hsa-miR-6883-5p, hsa-miR-3180, hsa-miR-6867-5p, hsa-miR-324-3p, hsa-miR-5003-3p, hsa-miR-4759, hsa-miR-6799-3p, hsa-miR-564, hsa-miR-149-3p, hsa-miR-1253, hsa-miR-1236-3p, hsa-miR-4264, hsa-miR-3922-3p, hsa-miR-136-5p, hsa-miR-4789-3p, hsa-miR-365b-5p, hsa-miR-6787-3p, hsa-miR-423-5p, hsa-miR-3978, hsa-miR-32-5p, hsa-miR-4662a-5p, hsa-miR-7-5p,
hsa-miR-6793-3p, hsa-miR-574-3p, hsa-miR-654-3p, hsa-miR-1268a, hsa-miR-6808-5p, hsa-miR-1827, hsa-miR-520a-3p, hsa-miR-30b-3p, hsa-miR-6765-3p, hsa-miR-4322, hsa-miR-548ac

microRNA set: potassium channel activity (GO:0005267)
